Organism: Sus scrofa
Source: Gene Ontology annotations
Aspect: cellular component
Evidence codes: IEA electronic annotation

Genes annotated directly (2):
- LAMA4 (laminin subunit alpha 4): part of, IEA
- LAMC1 (laminin subunit gamma 1): part of, IEA

GO term: laminin-421 trimer
A laminin complex composed of alpha4, beta2 and gamma1 polypeptide chains.
Identifier: GO:0043258
Synonyms: laminin-421 complex; laminin-9 complex
Parent terms: is a laminin trimer
